Organism: Mus musculus
Source: miEAA, miRTarBase mature

microRNAs (2):
mmu-miR-301b-3p, mmu-miR-340-5p

microRNA set: Ndufs4
